Set: alimentary system morphology variant
Species: Caenorhabditis elegans
Database: WormEnrichr library Phenotype GeneRIF Predicted zscore
Set type: genes predicted for the term from their co-expression with genes already linked to it

Genes (200):
K10C3.4, sup-37, bed-2, his-24, C05D9.7, R04A9.7, F13C5.2, mag-1, let-418, hlh-14, mig-13, ZK1053.4, cyd-1, elof-1, T05H10.4, F46C8.3, C16H3.3, ceh-20, fbxc-51, ddr-2, ubc-3, gna-1, EEED8.15, hmg-1.1, cht-1,
pqn-53, swsn-1, mig-2, puf-9, ntl-2.1, cbp-1, pqn-21, cdl-1, let-19, afd-1, lin-66, T24B8.3, dhhc-1, baz-2, dpy-22, K04B12.2, C06E1.1, mec-8, igcm-3, coh-1, rsp-6, sdn-1, adr-1, T05H4.11, T09B4.5,
skr-19, hlh-2, pkn-1, nra-3, dgn-1, let-60, dsl-3, T03F1.6, Y49A10A.2, arrd-4, pbrm-1, ain-1, C39B5.2, bet-2, chdp-1, let-526, cav-1, ain-2, cec-8, bath-9, cdc-14, lnp-1, dpy-27, skr-21, pix-1,
lgg-1, epg-7, ZK930.6, F46H5.4, mnp-1, F20C5.6, unc-130, C36B7.6, gei-4, Y65A5A.1, chd-3, sto-1, hrpr-1, F09C8.2, C03D6.9, cnt-2, clec-196, atf-6, fox-1, hil-2, lmp-1, cfz-2, zip-7, E02D9.1, swsn-7,
eya-1, efl-3, rsp-2, nsy-1, sax-3, elt-1, T23C6.4, swsn-4, unc-62, F48F7.6, C40A11.6, nhr-25, rsp-4, F53G2.1, vab-23, F58H1.5, alg-2, C35E7.5, sox-2, T26C12.3, hrpa-1, ztf-29, sex-1, F46E10.2, tsp-9,
M03D4.4, clec-266, selt-1.1, ebax-1, ife-4, tbx-2, F33H2.3, F54D5.5, arrd-1, arf-1, flcn-1, ced-11, copz-1, Y69A2AR.28, R02D5.1, inx-2, lin-32, hpk-1, somi-1, hmg-1.2, attf-2, kal-1, ldb-1, gsp-2, C52B9.8,
mig-10, tam-1, atz-1, F48E3.6, unc-84, die-1, ceh-27, syx-3, Y17G9B.2, B0250.12, cdt-1, inso-1, cTel55X.1, lron-11, C40A11.3, lbp-1, hmg-11, skr-20, cdc-25.2, hil-3, F52G3.1, ztf-13, pxd-1, C40A11.2, ZK484.3,
C08F1.10, syd-2, F33E2.5, ceh-16, faxc-1, chd-7, lsy-22, cec-1, Y49F6C.2, nova-1, fbxc-40, F53B3.5, ceh-86, tsp-21, R11G1.7, sys-1, C40A11.4, F59C12.3, irx-1, lsy-2, inx-3, cst-1, C07D10.5, his-72, Y82E9BR.17
